Organism: Homo sapiens
Source: Harmonizome dataset DisGeNET Gene-Disease Associations
Set type: disease
Association: gene-disease associations curated from genetic association studies
Measurement: genetic association by data aggregation from genome-wide association and other genetic association studies

Genes (26):
GRIA4, RIT1, LAMA2, CHDH, SHISA6, RORB, PTPRR, GNAQ, ZMAT4, CACNA1D, CREBBP, MYO1D, CNDP2, EP300, RBFOX1, GNA11, SF3B1, CYSLTR2, PCCA, RDH5, TJP2, KCNQ5, RASGRF1, CHRNG, BAP1,
C14orf39

Gene list: Abnormality Of Refraction
An abnormality in the process of focusing of light by the eye in order to produce a sharp image on the retina. (Human Phenotype Ontology, HP_0000539)
Link: https://www.disgenet.org/browser/0/1/0/C4025843
